Disease: temtamy syndrome
Species: Homo sapiens
Database: GenCC gene-disease validity submissions
Identifier: MONDO:0009033

Genes (1):
- C12orf57 (chromosome 12 open reading frame 57): moderate (autosomal recessive, Ambry Genetics); definitive (autosomal recessive, Ambry Genetics); strong (autosomal recessive, Labcorp Genetics (formerly Invitae)) PMID:23453665 PMID:23453666; strong (autosomal recessive, G2P) PMID:23453666 PMID:24798461; 1 more
